enteric nervous system development
Sus scrofa, Gene Ontology annotations

The process whose specific outcome is the progression of the enteric nervous system over time, from its formation to the mature structure. The enteric nervous system is composed of two ganglionated neural plexuses in the gut wall which form one of the three major divisions of the autonomic nervous system. The enteric nervous system innervates the gastrointestinal tract, the pancreas, and the gallbladder. It contains sensory neurons, interneurons, and motor neurons. Thus the circuitry can autonomously sense the tension and the chemical environment in the gut and regulate blood vessel tone, motility, secretions, and fluid transport. The system is itself governed by the central nervous system and receives both parasympathetic and sympathetic innervation.

Identifier: GO:0048484
Parent terms: is a system development; is a animal gross anatomical part developmental process; part of autonomic nervous system development
Aspect: biological process
Evidence codes: IBA biological aspect of ancestor; IEA electronic annotation

Genes annotated directly (3):
- SOX8 (SRY-box transcription factor 8): involved in, IBA; IEA
- PHOX2B (paired like homeobox 2B): involved in, IBA; IEA
- SOX10 (SRY-box transcription factor 10): involved in, IBA

Genes annotated directly: involved in, IEA (7):
- EDNRB (endothelin receptor type B)
- PHACTR4 (phosphatase and actin regulator 4)
- KIF26A (kinesin family member 26A)
- GDNF (glial cell derived neurotrophic factor)
- FN1 (fibronectin 1)
- GFAP (glial fibrillary acidic protein)
- EDNRA (endothelin receptor type A)
